Transcription factor: UNCX (UNC homeobox)
Species: Homo sapiens
Database: ChEA3 tissue library, pancreas
Content: genes co-expressed with the factor in samples of this tissue

Co-expressed genes (300):
POU3F2, SOX3, POU3F3, GSX2, NEUROD4, HES5, HOXD4, CRB2, POU3F4, HOXD3, DBX1, NCAN, PAX3, SOX1, SEMA5B, SLC6A5, RFX4, VANGL2, FAM181A, DPYSL5, AC009336.19, CAMKV, HOXD1, NEFL, CELSR2,
LRRC4B, FGFBP3, NHLH1, CNTN2, CNTFR, NEUROG1, MSI1, STMN4, PHF21B, CDKN1C, SALL1, MPPED1, IGDCC3, PCDH19, SCRT2, RP11-325K19.6, RP11-216N14.5, LBX1, SDK2, TUBB2B, WSB1, RCOR2, NDNF, NRARP, FAM171A2,
SOX2, AC138647.1, ADGRB2, OR5M3, TLX3, MARCKS, GFRA3, C2CD4C, GPR50, SLIT1, ZMYM3, BRSK1, LRCH2, RP11-815I9.3, GFRA1, MEGF10, LLGL1, RPRM, TFAP2B, CACNG7, CBARP, HOXC4, NELL2, LHX5, CASKIN1,
PTPRS, HOXA4, FAM131B, RHBDL3, OTP, FNDC5, CARTPT, C2orf69P3, ELFN1, RP11-433A19.2, MEX3B, NHLH2, ZIC1, BCAM, BHLHE23, DCX, BTG2, SPSB4, P2RX3, SP8, IER2, GOLGA2P10, AUTS2, IGF2, PPP2R3B,
TMEM178A, CPZ, TTYH1, CRABP1, GPM6B, HOXC5, EGR1, NRXN3, SOX21, RP11-179G8.1, RP11-364B14.3, IRF2BPL, IGFBP2, FOXB1, ROBO3, BRSK2, HES4, PTPRZ1, GPC2, HES6, SETD5, SOX11, CECR2, HAPLN2, NPW,
IGDCC4, TMEM190, PBXIP1, KDM6B, PROC, ARID3A, HOXB1, LCN9, PNMA3, APC2, PTCH1, CADM3, NES, NEUROG2, ARX, KCNH8, RP11-344E13.1, WDR86, NOVA2, HS6ST2, GTF2IP1, PLD3, TLCD3B, KCNT2, DOT1L,
HS3ST4, GRIN3B, BOC, FGF11, CSN1S1, WNT6, ARK2C, LY6H, FAM219A, PRKCG, FTCD, NKX1-1, RP11-580J4.1, HOXA5, NLGN2, GAREM2, MEIS3, MYCN, KCNH6, GPC4, RNF44, NPAS4, EFS, GDF3, FAR2P1,
NACAD, MYCL, LRRN1, HOXB2, FIGNL2, VPS37D, SYN3, PPP1R2P4, SERPINF2, SAT1, HES1, CXXC4, RP11-561C5.4, PRKAB2, MOXD1, C17orf107, CCDC136, KLF2P1, RP11-104C4.4, F8A2, NINL, DMRT3, SHD, NR2F6, JPH3,
OR8X1P, HOXA1, RAD1P2, IFT140, RYR1, TXNIP, GREB1, MAF, NYAP1, ATP1A3, STOX2, KLHDC8B, KCNN1, HIF3A, F7, TRAV28, DNM1P50, ACVR2B, SBK1, RP5-961K14.1, MAGED4, NOTCH1, EFNB3, FGD1, ZFHX4,
FTH1P19, LRRC73, B4GALNT4, CADM4, FZD9, TMEM47, FAR2P4, GALNT16, PURG, MSL1, FRZB, KLHL13, PRR5-ARHGAP8, PPP6R2P1, EBF4, PPP1R3B, RP11-552E4.2, SLITRK2, RP4-669L17.8, SOX12, PLPPR3, HIC2, POU4F1, RAP2C, EMID1,
GNG3, H1-10, RBM20, LIN7A, RP11-656G20.1, DLG4, RBM46, TTLL10, MKRN4P, AC096582.8, HMX1, COL4A5, ISYNA1, POFUT2, RRP7BP, CTB-167G5.7, TM9SF4, FOXP4, NFRKB, DENND2A, SEZ6L, SMTNL2, KCND1, GPR173, NR4A1,
QKI, PTPRD, PLAG1, AFDN, OVGP1, CYP4F27P, FZD2, DUSP15, KIF26A, ADGRL1, CSAG3, KCNJ4, PRDM13, GRIPAP1, ULK1, TMEFF1, PALM, PHOX2B, PRRT2, HSPA2, LMX1B, PLP1, NR2F1, PBX2, DLL1
